Organism: Homo sapiens
Source: Human Phenotype Ontology gene annotations

Genes with this phenotype in their diseases (7):
- FGFR3 (fibroblast growth factor receptor 3): lacrimoauriculodentodigital syndrome 2 (OMIM:620192, 2/2)
- IGSF3 (immunoglobulin superfamily member 3): familial congenital nasolacrimal duct obstruction (OMIM:149700)
- KDM2B (lysine demethylase 2B): neurodevelopmental disorder with congenital cardiac defects and variable renal and ocular abnormalities (OMIM:621474, 1/1)
- NDUFB11 (NADH:ubiquinone oxidoreductase subunit B11): linear skin defects with multiple congenital anomalies 3 (OMIM:300952, 1/2)
- PAX3 (paired box 3): Craniofacial-deafness-hand syndrome (ORPHA:1529, very frequent)
- SMCHD1 (structural maintenance of chromosomes flexible hinge domain containing 1): arhinia, choanal atresia, and microphthalmia (OMIM:603457, 24/40)
- TP63 (tumor protein p63): ankyloblepharon-ectodermal defects-cleft lip/palate syndrome (OMIM:106260, 10/12); limb-mammary syndrome (OMIM:603543); Limb-mammary syndrome (ORPHA:69085, frequent)

Phenotype: Lacrimal duct atresia
A developmental disorder of the lacrimal drainage system that most often affects the lacrimal ostium and resulting in non-opening of the nasolacrimal duct. It usually results from a non-canalization of the nasolacrimal duct.
Identifier: HP:0000564
Synonyms: Imperforate nasolacrimal ducts; Nasolacrimal duct atresia; Unopened tear duct
Parent terms: is a Abnormal lacrimal duct morphology
